# colorectal cancer

Organism: Rattus norvegicus
Source: Alliance of Genome Resources disease annotations
Evidence codes: IDA direct assay; IEA electronic annotation; IEP expression pattern

A large intestine cancer that is located in the colon and/or located in the rectum.

Associated genes (298):
- Hspa8-ps23: marker via orthology, IEA based on HSPA8 (Hsa)
- Ercc1: implicated via orthology, IEA based on ERCC1 (Hsa) | marker via orthology, IEA based on ERCC1 (Hsa)
- Hdac1: marker via orthology, IEA based on HDAC1 (Hsa)
- Grin2a: implicated via orthology, IEA based on GRIN2A (Hsa)
- RT1-Bb: implicated via orthology, IEA based on HLA-DQB1 (Hsa)
- Brca2: marker via orthology, IEA based on BRCA2 (Hsa)
- Mir224: marker via orthology, IEA based on MIR224 (Hsa)
- Kif18a: marker via orthology, IEA based on KIF18A (Hsa)
- Plcg1: marker via orthology, IEA based on PLCG1 (Hsa)
- Ctns: implicated via orthology, IEA based on ERS1 (Sce)
- Akt1: implicated via orthology, IEA based on AKT1 (Hsa) | marker via orthology, IEA based on AKT1 (Hsa)
- Cesl1: implicated via orthology, IEA based on CES1 (Hsa) | marker via orthology, IEA based on CES1 (Hsa)
- Mir592: marker via orthology, IEA based on MIR592 (Hsa)
- Ctnnbl1 (catenin, beta like 1): implicated via orthology, IEA based on CTNNBL1 (Hsa)
- Ces1d: marker via orthology, IEA based on CES1 (Hsa) | implicated via orthology, IEA based on CES1 (Hsa)
- Frk: implicated via orthology, IEA based on Src42A (Dme)
- Ercc2 (ERCC excision repair 2, TFIIH core complex helicase subunit): marker via orthology, IEA based on ERCC2 (Hsa)
- Kdm6a: implicated via orthology, IEA based on KDM6A (Hsa)
- Alx4: implicated via orthology, IEA based on ALX4 (Hsa)
- Adam10 (ADAM metallopeptidase domain 10): marker via orthology, IEA based on ADAM10 (Hsa)
- Xrcc1: implicated via orthology, IEA based on XRCC1 (Hsa)
- Foxa1: marker via orthology, IEA based on FOXA1 (Hsa)
- L1cam: marker via orthology, IEA based on L1CAM (Hsa)
- Rad54b: implicated via orthology, IEA based on RAD54B (Hsa)
- Thbs1: marker via orthology, IEA based on THBS1 (Hsa)
- Xpo5: implicated via orthology, IEA based on XPO5 (Hsa)
- Htra1 (HtrA serine peptidase 1): marker via orthology, IEA based on HTRA1 (Hsa)
- Septin9: implicated via orthology, IEA based on SEPTIN9 (Hsa)
- Zfhx3 (zinc finger homeobox 3): marker via orthology, IEA based on ZFHX3 (Hsa)
- Pot1b: marker via orthology, IEA based on POT1 (Hsa) | implicated via orthology, IEA based on POT1 (Hsa)
- Kdm5c: marker via orthology, IEA based on KDM5C (Hsa)
- Ces1c: implicated via orthology, IEA based on CES1 (Hsa) | marker via orthology, IEA based on CES1 (Hsa)
- Notch2: implicated via orthology, IEA based on N (Dme)
- Stat3: implicated via orthology, IEA based on Stat3 (Mmu)
- Ier2: implicated via orthology, IEA based on IER2 (Hsa)
- Btk: marker via orthology, IEA based on BTK (Hsa)
- Arid2: implicated via orthology, IEA based on ARID2 (Hsa)
- Rictor: marker via orthology, IEA based on RICTOR (Hsa)
- Hnrnpk: marker via orthology, IEA based on HNRNPK (Hsa)
- Vegfa: marker via orthology, IEA based on VEGFA (Hsa)
- Mir338: marker, IEP PMID:23758639
- Il6: implicated via orthology, IEA based on IL6 (Hsa)
- Apc2: implicated via orthology, IEA based on Apc (Dme), Apc2 (Dme)
- Smad4: implicated via orthology, IEA based on Med (Dme)
- Blk: implicated via orthology, IEA based on Src42A (Dme)
- Pik3r1 (phosphoinositide-3-kinase regulatory subunit 1): marker via orthology, IEA based on PIK3R1 (Hsa)
- Eif2ak4: implicated via orthology, IEA based on GCN2 (Sce)
- Ccnd1: implicated via orthology, IEA based on CCND1 (Hsa)
- Mmp2: marker via orthology, IEA based on MMP2 (Hsa)
- Xiap: marker via orthology, IEA based on XIAP (Hsa)
- Grp: marker via orthology, IEA based on GRP (Hsa)
- Ercc4l1: marker via orthology, IEA based on ERCC4 (Hsa)
- Dicer1: marker via orthology, IEA based on DICER1 (Hsa) | implicated via orthology, IEA based on DICER1 (Hsa)
- Fosl2 (FOS like 2, AP-1 transcription factor subunit): marker via orthology, IEA based on FOSL2 (Hsa)
- Bcor: implicated via orthology, IEA based on BCOR (Hsa)
- Ramp2: marker via orthology, IEA based on RAMP2 (Hsa)
- Snx33: implicated via orthology, IEA based on SH3PX1 (Dme)
- Gpx2: marker via orthology, IEA based on GPX2 (Hsa)
- Hif1a: marker via orthology, IEA based on HIF1A (Hsa)
- Adam28: marker via orthology, IEA based on ADAM28 (Hsa)
- Gclc: marker via orthology, IEA based on GCLC (Hsa)
- Map3k8 (mitogen-activated protein kinase kinase kinase 8): marker via orthology, IEA based on MAP3K8 (Hsa)
- Smad7: implicated via orthology, IEA based on SMAD7 (Hsa)
- Fgfr3: implicated via orthology, IEA based on FGFR3 (Hsa)
- Birc2: marker via orthology, IEA based on BIRC2 (Hsa)
- Tp73: implicated via orthology, IEA based on TP73 (Hsa); IEA based on TP73 (Hsa), p53 (Dme)
- Braf: implicated via orthology, IEA based on BRAF (Hsa)
- Casp9: implicated via orthology, IEA based on CASP9 (Hsa)
- Ptk6: implicated via orthology, IEA based on Src42A (Dme)
- Nras: implicated via orthology, IEA based on NRAS (Hsa), Ras85D (Dme)
- Fasn: marker via orthology, IEA based on FASN (Hsa)
- Stim1: implicated via orthology, IEA based on STIM1 (Hsa)
- Snx9: implicated via orthology, IEA based on SH3PX1 (Dme)
- Ddr2 (discoidin domain receptor tyrosine kinase 2): implicated via orthology, IEA based on DDR2 (Hsa)
- Hsc70-ps1: marker via orthology, IEA based on HSPA8 (Hsa)
- Smc2: marker via orthology, IEA based on SMC2 (Hsa)
- Map4k4: marker via orthology, IEA based on MAP4K4 (Hsa)
- Rab1a: implicated via orthology, IEA based on YPT1 (Sce)
- Src: implicated via orthology, IEA based on SRC (Hsa), Src42A (Dme)
- Mir221: marker via orthology, IEA based on MIR221 (Hsa)
- Lif: marker via orthology, IEA based on LIF (Hsa)
- Tlr2: implicated via orthology, IEA based on TLR2 (Hsa)
- Eef2: marker via orthology, IEA based on EEF2 (Hsa)
- Gpx4: implicated via orthology, IEA based on GPX4 (Hsa)
- Adgrb1: marker via orthology, IEA based on ADGRB1 (Hsa)
- Wrap53: implicated via orthology, IEA based on WRAP53 (Hsa) | marker via orthology, IEA based on WRAP53 (Hsa)
- Tnfsf9: marker via orthology, IEA based on TNFSF9 (Hsa)
- Cxcr4 (C-X-C motif chemokine receptor 4): marker via orthology, IEA based on CXCR4 (Hsa)
- Tgfb2: marker via orthology, IEA based on TGFB2 (Hsa) | implicated via orthology, IEA based on TGFB2 (Hsa)
- Jak1: implicated via orthology, IEA based on JAK1 (Hsa)
- Birc3: marker via orthology, IEA based on BIRC3 (Hsa)
- Gad1: marker via orthology, IEA based on GAD1 (Hsa)
- Nob1: implicated via orthology, IEA based on NOB1 (Sce)
- Rab1b (RAB1B, member RAS oncogene family): implicated via orthology, IEA based on YPT1 (Sce)
- Aurka: implicated via orthology, IEA based on AURKA (Hsa)
- Phox2b: implicated via orthology, IEA based on PHOX2B (Hsa)
- Socs1: implicated via orthology, IEA based on SOCS1 (Hsa)
- Dpyd: implicated, IDA PMID:23197286
- Mir193b: marker via orthology, IEA based on MIR193B (Hsa)
- Tesl2: marker via orthology, IEA based on TES (Hsa)
- Mir21: marker via orthology, IEA based on MIR21 (Hsa)
- Mir143: marker via orthology, IEA based on MIR143 (Hsa)
- Tp53: implicated via orthology, IEA based on TP53 (Hsa), p53 (Dme) | marker via orthology, IEA based on TP53 (Hsa) | marker, IEP PMID:29546074
- Gli1: marker via orthology, IEA based on GLI1 (Hsa)
- Mmp9: marker via orthology, IEA based on MMP9 (Hsa)
- Pole: implicated via orthology, IEA based on POLE (Hsa); IEA based on POL2 (Sce), POLE (Hsa)
- Irs4: marker via orthology, IEA based on IRS4 (Hsa)
- Smo: marker via orthology, IEA based on SMO (Hsa)
- Ddr1: marker via orthology, IEA based on DDR1 (Hsa)
- Krt20: marker via orthology, IEA based on KRT20 (Hsa)
- Tgfb3: marker via orthology, IEA based on TGFB3 (Hsa)
- Tnfaip3 (TNF alpha induced protein 3): implicated via orthology, IEA based on TNFAIP3 (Hsa)
- Shh: marker via orthology, IEA based on SHH (Hsa)
- Rad52: implicated via orthology, IEA based on RAD52 (Hsa)
- Spop: marker via orthology, IEA based on SPOP (Hsa)
- Pold1: implicated via orthology, IEA based on POLD1 (Hsa); IEA based on POL3 (Sce)
- Htra2: marker via orthology, IEA based on HTRA2 (Hsa)
- Mir193a: marker via orthology, IEA based on MIR193A (Hsa)
- Notch1: implicated via orthology, IEA based on N (Dme)
- Pten: marker via orthology, IEA based on PTEN (Hsa) | implicated via orthology, IEA based on Pten (Dme)
- Rhoa: marker via orthology, IEA based on RHOA (Hsa)
- Hck: implicated via orthology, IEA based on Src42A (Dme)
- Gstm1: implicated via orthology, IEA based on GSTM1 (Hsa)
- Hdac1l: marker via orthology, IEA based on HDAC1 (Hsa)
- LOC100359916: marker via orthology, IEA based on HNRNPK (Hsa)
- Nfe2l2: marker, IEP PMID:22859375
- Ntrk3: implicated via orthology, IEA based on NTRK3 (Hsa)
- Bax-ps2: implicated via orthology, IEA based on BAX (Hsa)
- Hk1: marker, IEP PMID:19877886
- Ercc3: marker via orthology, IEA based on ERCC3 (Hsa)
- Notch3 (notch receptor 3): implicated via orthology, IEA based on N (Dme)
- Mir98: marker via orthology, IEA based on MIR98 (Hsa)
- Trpv3: implicated via orthology, IEA based on TRPV3 (Hsa)
- Slc7a5: marker via orthology, IEA based on SLC7A5 (Hsa)
- Serpinf1: marker via orthology, IEA based on SERPINF1 (Hsa)
- Ces1a: implicated via orthology, IEA based on CES1 (Hsa) | marker via orthology, IEA based on CES1 (Hsa)
- Yap1: marker via orthology, IEA based on YAP1 (Hsa)
- Fsbp: implicated via orthology, IEA based on RAD54B (Hsa)
- Msh2: implicated via orthology, IEA based on MSH2 (Hsa)
- Ramp3: marker via orthology, IEA based on RAMP3 (Hsa)
- Cdc73: marker via orthology, IEA based on CDC73 (Hsa)
- Dlc1: implicated via orthology, IEA based on DLC1 (Hsa)
- Mcc: implicated via orthology, IEA based on MCC (Hsa)
- Pot1: marker via orthology, IEA based on POT1 (Hsa) | implicated via orthology, IEA based on POT1 (Hsa)
- Tesl: marker via orthology, IEA based on TES (Hsa)
- Mir23b: marker via orthology, IEA based on MIR23B (Hsa)
- Birc5: marker via orthology, IEA based on BIRC5 (Hsa)
- Nelfcd: implicated via orthology, IEA based on NELFCD (Hsa)
- Tet2: marker via orthology, IEA based on TET2 (Hsa)
- Tgfbr1: implicated via orthology, IEA based on TGFBR1 (Hsa)
- Mlh3: implicated via orthology, IEA based on MLH3 (Hsa)
- Tp63: implicated via orthology, IEA based on p53 (Dme)
- Hrasl1: implicated via orthology, IEA based on Ras85D (Dme)
- Hnrnpk-ps1: marker via orthology, IEA based on HNRNPK (Hsa)
- Ptprt: implicated via orthology, IEA based on PTPRT (Hsa)
- Ccnd2: marker via orthology, IEA based on CCND2 (Hsa)
- Fgr: implicated via orthology, IEA based on Src42A (Dme)
- Ctnnb1: marker via orthology, IEA based on CTNNB1 (Hsa) | marker, IEP PMID:17893236
- Mir23a: marker via orthology, IEA based on MIR23A (Hsa)
- Antxr1: marker via orthology, IEA based on ANTXR1 (Hsa)
- Hilpda: implicated via orthology, IEA based on HILPDA (Hsa) | marker via orthology, IEA based on HILPDA (Hsa)
- Kdm4b: implicated via orthology, IEA based on KDM4B (Hsa)
- Kif2c: marker via orthology, IEA based on KIF2C (Hsa)
- Brf1 (BRF1 general transcription factor IIIB subunit): implicated via orthology, IEA based on BRF1 (Sce)
- Tbx3: marker via orthology, IEA based on TBX3 (Hsa)
- Pla2g2a: implicated via orthology, IEA based on PLA2G2A (Hsa)
- Mir342: marker via orthology, IEA based on MIR342 (Hsa)
- Rac1: marker via orthology, IEA based on RAC1 (Hsa) | implicated via orthology, IEA based on RAC1 (Hsa)
- Cxcl6: marker via orthology, IEA based on CXCL5 (Hsa)
- Ptpn12 (protein tyrosine phosphatase, non-receptor type 12): implicated via orthology, IEA based on PTPN12 (Hsa)
- Egfr: implicated via orthology, IEA based on EGFR (Hsa) | marker via orthology, IEA based on EGFR (Hsa)
- Xpo1: implicated via orthology, IEA based on XPO1 (Hsa)
- Pbrm1: marker via orthology, IEA based on PBRM1 (Hsa)
- Serpina1: marker via orthology, IEA based on SERPINA1 (Hsa)
- F7 (coagulation factor VII): implicated via orthology, IEA based on F7 (Hsa)
- Cyp2e1: implicated via orthology, IEA based on CYP2E1 (Hsa)
- Kdm3b: marker via orthology, IEA based on KDM3B (Hsa)
- Stk33 (serine/threonine kinase 33): implicated via orthology, IEA based on STK33 (Hsa)
- Rras2: implicated via orthology, IEA based on RAS1 (Sce), RAS2 (Sce)
- Pik3ca: implicated via orthology, IEA based on PIK3CA (Hsa)
- Pik3cb (phosphatidylinositol-4,5-bisphosphate 3-kinase, catalytic subunit beta): marker via orthology, IEA based on PIK3CB (Hsa)
- Setd2: implicated via orthology, IEA based on SETD2 (Hsa)
- Pik3cd: implicated via orthology, IEA based on PIK3CD (Hsa)
- Lats2: marker via orthology, IEA based on LATS2 (Hsa)
- Gata1: marker via orthology, IEA based on GATA1 (Hsa)
- Ercc4: marker via orthology, IEA based on ERCC4 (Hsa)
- Ces1f: marker via orthology, IEA based on CES1 (Hsa) | implicated via orthology, IEA based on CES1 (Hsa)
- Prdx2: marker via orthology, IEA based on PRDX2 (Hsa)
- Gstt1: implicated via orthology, IEA based on GSTT1 (Hsa)
- Ddx3x: marker via orthology, IEA based on DDX3X (Hsa)
- Eif5a: marker via orthology, IEA based on EIF5A (Hsa)
- Mir200c: marker via orthology, IEA based on MIR200C (Hsa)
- Foxp3: implicated via orthology, IEA based on FOXP3 (Hsa)
- Ctps2: marker via orthology, IEA based on CTPS2 (Hsa)
- Ndc80: marker via orthology, IEA based on NDC80 (Hsa)
- Adm: marker via orthology, IEA based on ADM (Hsa)
- Hspa8: marker via orthology, IEA based on HSPA8 (Hsa)
- Amer1: implicated via orthology, IEA based on AMER1 (Hsa) | marker via orthology, IEA based on AMER1 (Hsa)
- Mir155: marker via orthology, IEA based on MIR155 (Hsa)
- Ada: marker via orthology, IEA based on ADA (Hsa)
- Calr: marker via orthology, IEA based on CALR (Hsa)
- Asap3: marker via orthology, IEA based on ASAP3 (Hsa)
- Cbl (Cbl proto-oncogene): marker via orthology, IEA based on CBL (Hsa)
- Lig4: implicated via orthology, IEA based on LIG4 (Hsa)
- Ikzf1: implicated via orthology, IEA based on IKZF1 (Hsa)
- Rad51: implicated via orthology, IEA based on RAD51 (Sce)
- Barhl2: marker via orthology, IEA based on BARHL2 (Hsa)
- Ptprj: implicated via orthology, IEA based on PTPRJ (Hsa)
- Mlh1: implicated via orthology, IEA based on MLH1 (Hsa), MLH1 (Sce)
- Mir222: marker via orthology, IEA based on MIR222 (Hsa)
- Bub1b: implicated via orthology, IEA based on BUB1B (Hsa)
- Fyn: implicated via orthology, IEA based on Src42A (Dme)
- Aff4: marker via orthology, IEA based on AFF4 (Hsa)
- Tesl1 (testin LIM domain protein like 1): marker via orthology, IEA based on TES (Hsa)
- Gstm2: implicated via orthology, IEA based on GSTM1 (Hsa)
- Apc: implicated via orthology, IEA based on APC (Hsa), Apc (Dme), Apc (Mmu), Apc2 (Dme)
- Peli1: implicated via orthology, IEA based on PELI1 (Hsa)
- Osbp: marker via orthology, IEA based on OSBP (Hsa)
- Atf7: marker via orthology, IEA based on ATF7 (Hsa)
- Nf2: implicated via orthology, IEA based on NF2 (Hsa)
- Kif11: implicated via orthology, IEA based on CIN8 (Sce)
- Tes: marker via orthology, IEA based on TES (Hsa)
- Dcc: implicated via orthology, IEA based on DCC (Hsa)
- Yes1: implicated via orthology, IEA based on Src42A (Dme)
- Brip1: implicated via orthology, IEA based on BRIP1 (Hsa) | marker via orthology, IEA based on BRIP1 (Hsa)
- Eef1e1: marker via orthology, IEA based on EEF1E1 (Hsa)
- Galnt12: implicated via orthology, IEA based on GALNT12 (Hsa)
- Tcf3 (transcription factor 3): implicated via orthology, IEA based on TCF3 (Hsa) | marker via orthology, IEA based on TCF3 (Hsa)
- Dab2ip: marker via orthology, IEA based on DAB2IP (Hsa)
- Ptpn13: implicated via orthology, IEA based on PTPN13 (Hsa)
- Ercc6l: marker via orthology, IEA based on ERCC6L (Hsa)
- Dsn1: marker via orthology, IEA based on DSN1 (Hsa)
- Hdac3: marker via orthology, IEA based on HDAC3 (Hsa)
- Hnrnpu: marker via orthology, IEA based on HNRNPU (Hsa)
- Atm: marker via orthology, IEA based on ATM (Hsa)
- Tcf7l2: implicated via orthology, IEA based on TCF7L2 (Hsa)
- Snx18: implicated via orthology, IEA based on SH3PX1 (Dme)
- Apoc3: marker via orthology, IEA based on APOC3 (Hsa)
- Ercc6: marker via orthology, IEA based on ERCC6 (Hsa) | implicated via orthology, IEA based on ERCC6 (Hsa)
- Azgp1: marker via orthology, IEA based on AZGP1 (Hsa)
- Lyn: implicated via orthology, IEA based on Src42A (Dme)
- Mir30b: marker via orthology, IEA based on MIR30B (Hsa)
- Tgfb1: marker via orthology, IEA based on TGFB1 (Hsa)
- Mir145: marker via orthology, IEA based on MIR145 (Hsa)
- Mcl1: marker via orthology, IEA based on MCL1 (Hsa)
- Hnf1a: implicated via orthology, IEA based on HNF1A (Hsa)
- Flcn: implicated via orthology, IEA based on FLCN (Hsa)
- Smarcc1: marker via orthology, IEA based on SMARCC1 (Hsa)
- Bambi: marker via orthology, IEA based on BAMBI (Hsa)
- Mir154: marker via orthology, IEA based on MIR154 (Hsa)
- Arid1a: marker via orthology, IEA based on ARID1A (Hsa)
- Bax (BCL2 associated X, apoptosis regulator): implicated via orthology, IEA based on BAX (Hsa)
- Myd88: implicated via orthology, IEA based on MYD88 (Hsa) | marker via orthology, IEA based on MYD88 (Hsa)
- Map2k4: implicated via orthology, IEA based on MAP2K4 (Hsa)
- Txnip: marker, IEP PMID:12553030
- Mir31: marker via orthology, IEA based on MIR31 (Hsa)
- Axin2: implicated via orthology, IEA based on AXIN2 (Hsa)
- Hfe: implicated via orthology, IEA based on HFE (Hsa)
- Rras (RAS related): implicated via orthology, IEA based on RAS1 (Sce), RAS2 (Sce)
- Esr2: implicated via orthology, IEA based on ESR2 (Hsa)
- Ttr: marker via orthology, IEA based on TTR (Hsa)
- Myc: implicated via orthology, IEA based on MYC (Hsa)
- Chek2: implicated via orthology, IEA based on CHEK2 (Hsa)
- Gpx1: marker via orthology, IEA based on GPX1 (Hsa) | implicated via orthology, IEA based on GPX1 (Hsa)
- Ep300: implicated via orthology, IEA based on EP300 (Hsa)
- Abl1: marker via orthology, IEA based on ABL1 (Hsa) | implicated via orthology, IEA based on ABL1 (Hsa)
- Cyp24a1: marker via orthology, IEA based on CYP24A1 (Hsa) | implicated via orthology, IEA based on CYP24A1 (Hsa)
- Mapk9: implicated via orthology, IEA based on MAPK9 (Hsa)
- Kdr: implicated via orthology, IEA based on KDR (Hsa)
- Emx2: implicated via orthology, IEA based on EMX2 (Hsa)
- Mir152: marker via orthology, IEA based on MIR152 (Hsa)
- Brca1: implicated via orthology, IEA based on BRCA1 (Hsa) | marker via orthology, IEA based on BRCA1 (Hsa)
- Hdac5: marker via orthology, IEA based on HDAC5 (Hsa)
- Snai1: marker via orthology, IEA based on SNAI1 (Hsa)
- Kras: implicated via orthology, IEA based on KRAS (Hsa); IEA based on Ras85D (Dme)
- Lox: marker via orthology, IEA based on LOX (Hsa)
- Rnf43: implicated via orthology, IEA based on RNF43 (Hsa)
- Uvrag: implicated via orthology, IEA based on Uvrag (Dme)
- Sh2b3: implicated via orthology, IEA based on SH2B3 (Hsa)
- Ezh2: implicated via orthology, IEA based on EZH2 (Hsa) | marker via orthology, IEA based on EZH2 (Hsa)
- Bub1: implicated via orthology, IEA based on BUB1 (Hsa)
- Lck (LCK proto-oncogene, Src family tyrosine kinase): implicated via orthology, IEA based on Src42A (Dme), Src64B (Dme)
- Triap1: implicated via orthology, IEA based on MDM35 (Sce)
- Mir223: marker via orthology, IEA based on MIR223 (Hsa)
- Itpkc: implicated via orthology, IEA based on ITPKC (Hsa)
- Chd4: marker via orthology, IEA based on CHD4 (Hsa) | implicated via orthology, IEA based on CHD4 (Hsa)
- Lrp1b: implicated via orthology, IEA based on LRP1B (Hsa)
- Hras (HRas proto-oncogene, GTPase): implicated via orthology, IEA based on Ras85D (Dme)
- Pdgfrl: implicated via orthology, IEA based on PDGFRL (Hsa)
- RT1-B: implicated via orthology, IEA based on HLA-DQB1 (Hsa)
- Akt2: marker via orthology, IEA based on AKT2 (Hsa) | marker, IEP PMID:11756242
- Hdac7 (histone deacetylase 7): marker via orthology, IEA based on HDAC7 (Hsa)
- Mir150: marker via orthology, IEA based on MIR150 (Hsa)
- Fat1 (FAT atypical cadherin 1): implicated via orthology, IEA based on FAT1 (Hsa)
- Nuf2: marker via orthology, IEA based on NUF2 (Hsa)
- Erbb4: implicated via orthology, IEA based on ERBB4 (Hsa)
- Prdm1 (PR/SET domain 1): marker via orthology, IEA based on PRDM1 (Hsa)
- Rbm10: implicated via orthology, IEA based on RBM10 (Hsa)

Further genes annotated to more specific terms (206):
Abcb1a, Abcb1b, Abhd5, Actr1a, Actr2, Actr3, Acvr2a, Ager, Akap12, Akt3, Anxa7, Apaf1, Apobec1, Arpc2, Atg101, Atr, Axin1, Bad, Bcl2, Bcl2l1, Bcl2l2, Bik, Birc7, Bmi1, Borcs5,
Brd4, Brd7, Brd8, Ca12, Ca2, Calu, Casp3, Casp7, Cat, Cbs, Cbx7, Ccdc17, Ccl2, Ccl3, Ccng2, Cd44, Cd59b, Cdc14a, Cdc14b, Chaf1a, Chi3l1, Chka, Chuk, Col6a3, Cripto,
Crkl, Crp, Csf1r, Csnk1d, Csnk1e, Cyp4f1, Cyp4f37, Cyp4f5, Cyp4f6, Daxx, Dnmt3b, Dok3, Efnb2, Erbb3, Fam151a, Fech, Fgfr2, Fgfr4, Flt3, Flt3lg, Fos, Fosl1, Fubp1, Fut1, Fut2,
Gata6, Gjb3, Gpx3, Gsk3b, Gstk1, Gsto1, Gstp1, Hmgb1, Hnrnpm, Hpca, Hpgd, Hs3st2, Hsp90aa1, Igf2r, Ikbkb, Il10, Il16, Il2, Il33, Il7r, Itgb3, Jak2, Jun, Junb, Kcnh1,
Kdm3a, Kmt2b, Kmt2d, Lcn2, Lgals3, Map2k3, Map2k7, Map3k1, Mapk1, Mapk14, Mapk3, Mapk8, Mbd4, Mgmt, Mir10a, Mir126a, Mir136, Mir148a, Mir151, Mir196a1, Mir196b, Mir200b, Mir20a, Mir22, Mki67,
Mmp3, Mre11, Msh3, Msh6, mt-Co2, Mtor, Mtus1, Muc2, Mycbp2, Nanog, Nbn, Ncoa2, Ncoa6, Nf1, Nod2, Nos2, Nqo1, Nr5a2, Pcsk4, Pcsk5, Pfas, Phf6, Pik3r2, Pik3r3, Pik3r5,
Plk4, Pparg, Prf1, Prkaa1, Psmb9, Ptger3, Ptprb, Rab24, Rad21, Raf1, Reg1a, Rgs5, Riok1, Rnaset2, Rnaset2-ps1, Rps6kb1, Rsph1, RT1-Ba, Runx1, Selenoh, Selenop, Selenos, Sephs2, Slc22a18, Slco1b2,
Smad2, Smarcb1, Srsf1, Srsf4, Srsf5, Srsf6, Stat1, Stat4, Stat5a, Stat5b, Stat6, Stra6, Strap, Tff3, Tgfbr2, Tle5, Tlr3, Tnfrsf10b, Tnfrsf17, Tnfrsf1a, Tnfrsf1b, Tpst1, Txnrd3, Tyms, Uba52,
Ubr5, Utp23, Vegfc, Wnt5a, Xrcc5, Yme1l1

Identifier: DOID:9256
Synonyms: colorectal cancers; CRC; malignant colorectal neoplasm; PLA2G2A-RELATED CONDITION; SMAD7-related condition
Parent terms: is a large intestine cancer; is a Colorectal Neoplasms
Child terms with annotated genes: colorectal carcinoma (168); rectum cancer (18); colon cancer (196)
